Organism: Saccharomyces cerevisiae S288C
Source: Gene Ontology annotations
Aspect: molecular function
Evidence codes: IDA direct assay

Genes annotated directly (1):
- OAZ1 (Oaz1p): enables, IDA PMID:15538383

GO term: ornithine decarboxylase inhibitor activity
Binds to and stops, prevents or reduces the activity of ornithine decarboxylase.
Identifier: GO:0008073
Parent terms: is a enzyme inhibitor activity; is a ornithine decarboxylase regulator activity
